GO term: retinoic acid catabolic process
Species: Canis lupus familiaris
Database: Gene Ontology annotations
Description: The chemical reactions and pathways resulting in the breakdown of retinoic acid, one of the three components that makes up vitamin A.
Identifier: GO:0034653
Synonyms: retinoic acid breakdown; retinoic acid catabolism; retinoic acid degradation; vitamin A1 acid catabolic process
Parent terms: is a diterpenoid catabolic process; is a fat-soluble vitamin catabolic process; is a retinoic acid metabolic process; is a monocarboxylic acid catabolic process
Aspect: biological process
Evidence codes: IBA biological aspect of ancestor; IEA electronic annotation

Genes annotated directly (3):
- CYP26A1 (cytochrome P450 family 26 subfamily A member 1): involved in, IBA; IEA
- CYP26B1 (cytochrome P450 family 26 subfamily B member 1): involved in, IBA; IEA
- CYP26C1 (cytochrome P450, family 26, subfamily C, polypeptide 1): involved in, IBA
